# PMC9198938-advancesADV2022006965-suppl2.xlsx-Supplemental Table 6-Resistant-DOWN

Organism: Homo sapiens
Source: Enrichr library Rummagene signatures
Set type: gene sets mined from supplementary tables of open-access papers
Resource: https://rummagene.com/

Labelled down (80):
P4HA1 F2R HMGCS1 TENT5C P4HA2 NKD2 SLC8A3 NRARP HBEGF F2RL3 BLNK RAB42 NR4A3 SDK2 BEST3 EGR1 COBL PPFIA4 DNTT DOC2A SLC16A3 ID2 GNAZ RASAL1 RAPGEF4
TIMP2 UAP1L1 CITED4 GPR146 CCL3L1 ABCG1 APLN PLAC8 CCL18 ELFN2 KLF2 NEU4 MXI1 PTGES3L EGR2 P3H3 CD9 CCL3L3 AK4 JCAD CSGALNACT1 CCL3 CHRM4 DLL3 TAMALIN
SRSF5 NFATC4 USP2 PURG BCL6B RORA DLK2 SDC1 BACH2 SLC12A7 NR4A1 HES1 AK4P3 SLC22A23 MST1R KLF11 CCNE1 LHX4 PWWP2B DTX1 FGF11 CDKN1C ENO2 EGR3 BNIP3
LRRC14B RELL1 CASKIN1 GPR162 EPS8L2

Study: PMC9198938
